Organism: Homo sapiens
Source: Harmonizome dataset CCLE Cell Line Proteomics
Set type: cell line
Association: gene-cell line associations by differential expression of genes across cell lines
Measurement: protein expression by mass spectrometry

Genes (321):
IFT25, ABCC3, EEF1D, TOPORS, ZDHHC17, RNLS, MAPKAP1, INTS5, C19orf33, HM13, ATXN1L, SOX5, NDC1, RTN4, C10orf88, MMGT1, PON3, CT45A1, HAUS4, AGFG2, PRKAB2, ICE1, FZD7, ZBTB3, NKAP,
CLDN1, SPTAN1, PSMC3IP, CCDC57, B4GALT1, ZNF407, PSG1, WDR24, VAPA, ELF2, LY6D, DXO, GAN, ILRUN, DNAAF2, EEF1A2, C1orf21, HSCB, MRPS30, CNBP, SCFD1, ACYP1, PSMC1, NDUFA13, SUPT20H,
RBBP7, RPL14, GOLPH3, HMMR, LPIN2, ANXA8, TRIM24, TGOLN2, NAA38, SNX21, STEAP3, SCARB1, SIGMAR1, NUDT1, WDR1, ANLN, EZR, AP3S2, SKP2, EEA1, OXNAD1, GNPTG, DYNLL1, PDIA4, MDN1,
STC1, CLMN, HNRNPH2, STAMBP, PDE2A, ABCB4, ATE1, NOMO2, CCDC82, FAM89A, ZFC3H1, ITGB1, DNTTIP2, KIDINS220, PSMA4, SDE2, HAUS1, PTGES, COMMD5, MARS2, SUDS3, HSDL2, CDK5RAP1, KDELR1, VGLL4,
SYTL1, PM20D2, EZH1, SH3KBP1, HGD, MTFMT, SPCS1, TIMELESS, NMRAL1, IL13RA2, PIGA, APOH, LGALS1, PRKCSH, FER1L4, TRIM33, TOMM22, FXR1, CSDE1, CGREF1, VTI1B, RPS19, RCSD1, SMC1A, TMUB1,
CCNT2, GEMIN5, MTREX, KBTBD4, EVI5L, SKA1, TIA1, DVL3, IGKC, SERINC1, DMAC2, NUSAP1, BSDC1, PSMC4, ETFB, SMC1B, ACLY, C8orf82, MGMT, KRT4, PCDH7, ZNF609, METTL14, ANXA6, SVIP,
LMCD1, RAD51AP1, SNX25, HEXIM2, TMEM33, VTI1A, GEMIN2, AHCYL2, PRPF18, SPOCK1, OSBPL9, ZDHHC2, COL18A1, MCC, FBXO6, SLC7A6OS, TRIP10, CLCN3, ITGA7, CDKN1A, TASP1, CCDC9, SNRPA, SLC7A6, NCKAP1,
PGS1, GOLGA4, CLYBL, MRPL41, PPP1R12C, PSMD14, PPP1R12B, UBE2I, UBL4A, RBM4, APOL2, TRMT2B, PSMB6, MAOB, RCOR1, PPIA, PLP2, PCBP2, TNFAIP8, IGFBP6, GTSE1, SUCLG2, HLA-C, PTPRA, RUVBL1,
DARS2, OGFOD3, PSMD3, MUC13, RAD23B, PHKA1, ALG6, RHOC, BRD7, MECR, RERE, BRD8, GSTP1, PXN, POLR2I, MGP, FKBP10, MED13, HDGF, MYO6, ZMYM1, CNOT1, CST6, ISG20L2, PSMB2,
C19orf12, SLIT1, TRIM65, TNPO1, POLR2K, HBG1, ASXL2, INTS12, ATAD2B, GMPR, HAGH, API5, YY1, HLCS, CMTR1, LIMK1, UNC5B, PARD3, ZNF408, GOLM2, NPAT, DDX5, FHIP1B, COG1, TADA2B,
HSD17B12, CHD7, CCDC85C, MTRFR, MPHOSPH6, BTF3L4, SIRT5, TMEM231, GCSH, ESYT2, TMEM209, SGO2, RBMX, NOPCHAP1, PYCR1, MIPEP, RCL1, RWDD4, CRBN, ISG15, NAP1L4, PXMP2, LRRC8E, BCL3, RABGEF1,
ITGB6, POLR2E, NAA50, LCN2, UFC1, ALKBH5, RAD51, HOXD9, TMEM135, SNCA, PABIR2, CAPN2, JADE2, PHF21A, CRIPT, PRKAR2A, BICRA, ESYT1, MTUS1, CNTRL, SASH3, TMA16, IGF1R, TPM1, KRAS,
THBS3, CLN6, TONSL, VASN, RCAN1, HPDL, XPNPEP3, MARK2, ANKRD12, NOL12, ITIH3, YWHAZ, ZFHX3, PDAP1, MAP2, MBTPS1, TPRG1L, SAMD1, DCAF11, POLR2M, TBCC

Gene set: SKHEP1_LIVER
Hepatocellular Carcinoma cell line (Cancer Cell Line Encyclopedia)
Link: https://depmap.org/portal/cell_line/SKHEP1_LIVER
